Gene set: NR2F6
Species: Homo sapiens
Database: Harmonizome dataset Pathway Commons Protein-Protein Interactions
Description: nuclear receptor subfamily 2, group F, member 6.  (NCBI Entrez Gene Database, 2063)
Link: http://www.ncbi.nlm.nih.gov/gene/2063
Set type: interacting protein
Association: protein-protein associations from low-throughput or high-throughput protein-protein interaction data
Measurement: association by data aggregation

Genes (615):
TWF1, VRK1, SRP19, DDX41, EXOC7, GNA14, HIRA, KIF11, EIF4A3, THOC1, CAPG, NSUN5, ABCF1, ARF4, IQGAP1, RARG, EIF3I, RCOR1, DHX9, PSMC1, EEFSEC, ZNF326, FUBP1, TSG101, RPL7A,
SRRM1, RPS14, POLE, OXSR1, ANXA7, SEC31B, TBL1XR1, DYNC1LI2, APBB1IP, THRB, PCF11, EXOC2, INTS13, PPP2R1A, ANLN, POLR2A, ROCK2, NFIC, ETF1, PRKCA, RAD21, LRRC47, POGZ, CCT8, PDLIM7,
UBA5, RUVBL2, HNRNPA3, SF3A3, CNOT1, CCT2, IPO9, CEP104, HSP90AA1, RACGAP1, RAD50, YEATS2, GTF3C3, RNF2, INTS3, RANGAP1, DDX5, ATM, HMGB1, RUVBL1, DIDO1, ZBTB7A, UBL4A, HSPB1, PKNOX1,
EXOC4, TRUB1, MVP, THYN1, FYTTD1, RPL13, PRPF40A, MSH2, DDX21, RPL36, PUF60, EHMT2, ATR, HMGB2, RPS6KA4, TRIP13, ARHGEF1, HNRNPD, DDX39A, COPS5, ABCF3, BLM, YY1, CAPZA1, TUFM,
PARP4, PRPF19, PAF1, API5, MLKL, HDLBP, HNRNPH1, ORC2, SRP68, PICALM, BUB1, NCAPG, PSMD2, SEPTIN7, DPF2, KIF21A, SRSF6, ZNF335, SRSF1, MTA3, AFG2B, DIAPH3, PRKAG1, EIF2S2, ILF3,
ESR1, PPP1CA, MAD1L1, RBMX, NELFCD, COPS6, NUF2, PSMD12, LIMS1, PAXIP1, GULP1, NACC1, HSPA8, ACTR1A, DDX19A, RBM39, FUS, MPPED2, TMPO, BUB1B, DDX39B, MDC1, RASD1, NCAPH, BCLAF1,
TFAP4, PRPF6, THRAP3, PRKDC, PSMC6, HNRNPA1, RALY, MIDEAS, UBC, HDAC2, GATAD2B, DNAJC13, S100A8, BCL11A, PHGDH, POLR2E, TERF2IP, CPSF1, ARCN1, MORF4L2, PAK4, CABIN1, ARAP1, DDX46, ATP6V1D,
HNRNPA0, NR3C1, ATP5ME, CKAP5, ETV6, RBBP7, FASN, EIF3E, NUP153, SMC1A, RPL12, VASP, BRCA1, TUBGCP3, SF3A1, PABPC1, PDCD6IP, SF3B3, BAZ1A, HBS1L, SMC3, RBM17, ARFGEF2, SMARCA2, GTF3C4,
BUB3, CDC73, MTCL3, RBBP5, PKP3, CTBP1, NUDC, EXOC5, CUL1, FIP1L1, LUC7L2, PARVA, TARDBP, EIF3H, RFC2, ILK, HSBP1L1, TTF2, HSP90AB1, BRIX1, SMN2, HNRNPM, SFPQ, RPS18, KIF2C,
FANCI, UBP1, MATR3, PCNA, XPO6, GEMIN4, TIAL1, NBN, DHX15, RANBP2, XRN2, RING1, RPL22, SUGT1, SF3B4, ENAH, GNL3, FHOD1, SMARCE1, USP39, NOLC1, ZHX3, POLD1, SYNCRIP, RPL31,
CDC27, SRP72, ANGPTL1, ZZZ3, HNRNPF, USP48, EXOC1, TUBG1, NIPBL, ACTB, HMGB3, NDC80, GTPBP4, DCTN2, VPS33B, ELAVL1, NCOR2, HNRNPC, POLR1C, AFG2A, NUP155, RPS6KB2, PSMC4, EHD1, AQR,
RBM4, NR2F1, ZNF462, KPNA1, SPTAN1, PARVB, STAG1, SP1, DMAP1, CSTF3, MSH6, TOPBP1, SCYL2, PRKCQ, APEX1, PSMC3, CCT7, UPF2, ARHGEF2, PSMC5, ZBTB7B, MTA2, RPL3, TCP1, SF3B1,
SP3, SRSF7, AP1B1, COPB2, RBM15, MLH1, GTF2I, SAP130, CCT6A, CHD8, YBX3, PNN, UCHL5, TAOK1, ORC3, FEN1, SMC4, SHOC2, RPLP0, METTL13, COPB1, NELFB, CCNB1, EXOC3, HPF1,
KTI12, RPS25, SART1, UPF1, CBX1, DDX19B, CHD1L, PSMD13, ZNF638, NCOR1, GSPT1, MORF4L1, SEPTIN9, RPS3, RPS19, PKN2, PAK1, MED4, SRSF5, CDK9, SMC2, PSMC2, TUBA3E, BCL7C, SNUPN,
MRE11, RBM45, CDC5L, HSP90B1, CDK12, NR2F2, CAMK2A, ARF5, EIF3G, ANAPC1, SNRNP40, DDX42, PABPN1, SRP54, BRD7, PSMD3, SMARCC1, CDK1, PARP2, CLP1, INTS12, SHROOM3, RXRA, HLTF, SPTBN1,
CCNT1, HSPA5, PLEC, EHMT1, NFATC2, PLK1, AHNAK, RPL21, MBD3, DCTN1, KIFBP, TMX4, COPS3, EPS8L2, KMT2D, GTF3C2, TAF9, PPP2R1B, UHRF2, TRIP12, HDAC1, DDX17, CHRAC1, BRD8, TRIM28,
NCOA1, MBD2, AURKA, RAD18, SF3B2, DDX23, PTBP1, GCN1, CAND1, EIF2S3, PRKCD, SMCHD1, DDX1, CHD4, NSF, BTAF1, CPSF3, RFC4, IK, CHEK1, BABAM1, KIF4A, EXOSC6, EIF4G2, MAGED2,
NFIA, DRG1, ACIN1, RBM10, RTCB, GTF3C1, SMARCAD1, RFC5, DNM1L, DYNC1H1, SUPV3L1, CDK3, LMNA, SYMPK, DOCK1, SMARCB1, KIF27, VIM, COPA, EIF3L, SMARCA5, EIF4A1, PSMD1, HTATSF1, TERF2,
DNTTIP1, ATRX, MYH9, TUBB1, NR2C2, CTCF, SNRNP70, CPSF7, WDR33, CTNNA1, SEC23B, NONO, SRRM2, RIF1, PPP6R3, PELP1, EPPK1, AP3B1, LRWD1, SNRPB2, CSK, HSPA12A, RAE1, DOCK2, PRPF8,
NCAPD2, IPO5, ESRRA, AURKB, TFCP2L1, U2AF2, POLE2, SRSF3, PLRG1, ARID1A, TTK, ARID2, HELLS, HNRNPR, NIBAN2, TUBB3, CCT4, SNRPD3, HNRNPAB, CCT5, MAP2K3, MPPED1, ACTL6A, USF2, EEF1A1,
U2SURP, PUM2, RPL19, SND1, EFTUD2, EIF5B, EXOSC10, RPL8, PURA, TUBB4B, NAV3, SEH1L, PWP1, MYO15B, INO80E, SIN3B, CDC23, DIAPH1, TUBB, OLA1, RPL4, G3BP2, ILF2, YTHDC2, UBE2Q1,
TLN1, CDKN2AIP, NGEF, DNAJA1, RIOK1, GATAD2A, KDM1A, SMARCD1, CPSF4, BZW2, DHX8, WAPL, UNC45A, CDC16, HNRNPK, BZW1, DNM2, WIZ, SRSF2, LDLRAP1, RAN, DSP, TUBGCP2, EHD4, PIK3R4,
HNRNPU, ACTR2, EIF2S1, SNRNP200, NSD1, MDN1, PBRM1, COPG2, UBE2N, WDR18, CPNE3, RBM14, CHD3, NUP37, CCT3, TUBA4A, KHDRBS1, PCBP2, BAZ2B, SNW1, PSMD11, BCAS2, CLOCK, MAP2K2, CSE1L,
SRSF11, HIP1R, XRCC6, TOX4, KPNA2, KPNB1, U2AF1, HSPD1, NAP1L1, PFKP, INTS1, THOC2, UBE2M, ADNP, WDR5, SMARCC2, DDX3X, COPG1, TFCP2, DEPDC7, LRRC40, HNRNPA2B1, FERMT1, TAF12, SQSTM1,
RPL23A, MDM2, GSDME, SETX, RFC3, EBNA1BP2, CHD7, CTTN, CPSF2, CHERP, MAP2K7, PFKM, NUCLEOLIN, PRDM16, TRAP1
